Fetal Development-L1-Hematopoietic Stem Cells
Homo sapiens, Enrichr library Azimuth 2023

Set type: marker genes of a cell type
Resource: https://azimuth.hubmapconsortium.org/

Genes (9):
- ALB (albumin)
- ANGPT1 (angiopoietin 1)
- ARHGAP15 (Rho GTPase activating protein 15)
- GPR141 (G protein-coupled receptor 141)
- IQGAP2 (IQ motif containing GTPase activating protein 2)
- ITGA4 (integrin subunit alpha 4)
- RNF220 (ring finger protein 220)
- RP5-964N17.1
- RUNX1 (RUNX family transcription factor 1)
